Phenotype: increased susceptibility to type III hypersensitivity reaction
Species: Mus musculus
Database: Mouse Genome Informatics, Mammalian Phenotype annotations of single-gene genotypes
Description: greater likelihood of developing tissue injury mediated by immune complexes; generally involves immune complexes formed in the blood via antibodies encountering circulating antigen; Ag-Ab complexes then deposit in tissues (especially blood vessels and glomeruli), induce complement activation, and result in tissue injury
Identifier: MP:0005615
Synonyms: decreased resistance to immune complex mediated hypersensitivity; decreased resistance to type III hypersensitivity reaction; increased susceptibility to immune complex mediated hypersensitivity
Parent terms: is a abnormal type III hypersensitivity reaction; is a increased acute inflammation

Genes whose perturbation gives this phenotype (3):
- C1qtnf6 (C1q and tumor necrosis factor related protein 6): C1qtnf6<tm1Yiw>/C1qtnf6<tm1Yiw> PMID:26404464
- Fas (Fas cell surface death receptor): Fas<lpr>/Fas<lpr> PMID:8793508
- Cfh (complement component factor h): Cfh<tm1Mbo>/Cfh<tm1Mbo> PMID:12091909
